Relations of Homo sapiens HS6ST3 in curated interaction databases, through Pathway Commons

HS6ST3 interacts with ATF2 (BIND) [PMID 15546613]; CEBPB (BIND) [PMID 16054042]; CEBPG (BIND) [PMID 16054042]; DDX39A (BioGRID) [PMID 32393512]; DEFB116 (BioGRID) [PMID 33961781]; DOCK3 (BioGRID) [PMID 33961781]; E2F1 (BIND) [PMID 11799067]; E2F4 (BIND) [PMID 11799067, 15525513, 15782160]; HS6ST1 (BioGRID) [PMID 33961781]; IDE (BioGRID) [PMID 33961781]; JUN (BIND) [PMID 15546613]; METTL14 (BioGRID) [PMID 36597993]; MYC (BIND) [PMID 15944709]; NOS1 (BioGRID) [PMID 33961781]; NRF1 (BIND) [PMID 15525513]; POLR2A (BIND) [PMID 15899964]; RBL2 (BIND) [PMID 15525513]; TAF1 (BIND) [PMID 15899964].